SPACA9 (Homo sapiens): relations recorded in MSigDB transcription factor motif sets

SPACA9 has its expression controlled by CUX1; ETS2; GFI1; MEF2A; ONECUT1; PBX1; PITX2; POU2F1.